# CAMK2G (calcium/calmodulin dependent protein kinase II gamma)

Organism: Homo sapiens
Source: KEA3, PhosphoSitePlus 2021 library
Content: substrates from PhosphoSitePlus

Substrates (4):
- CACNA1H (calcium voltage-gated channel subunit alpha1 H)
- CAMK2G (calcium/calmodulin dependent protein kinase II gamma)
- DAB2 (DAB adaptor protein 2)
- OCLN (occludin)
